insulin receptor recycling (GO:0038020)
Mus musculus, miEAA, GO Annotations indirect mature

microRNAs (16):
- mmu-miR-541-5p
- mmu-miR-467f
- mmu-miR-706
- mmu-miR-292a-5p
- mmu-miR-665-3p
- mmu-miR-804
- mmu-miR-669m-3p
- mmu-miR-3089-5p
- mmu-miR-10a-5p
- mmu-miR-339-5p
- mmu-miR-335-3p
- mmu-miR-1195
- mmu-miR-30e-5p
- mmu-miR-10b-5p
- mmu-miR-3082-5p
- mmu-miR-290a-5p
